GO term: steroid 21-monooxygenase activity
Species: Mus musculus
Database: Gene Ontology annotations
Description: Catalysis of the reaction: A C(21) steroid + [reduced NADPH--hemoprotein reductase] + O2 = a 21-hydroxy-C(21)-steroid + [oxidized NADPH--hemoprotein reductase] + H2O.
Identifier: GO:0004509
Synonyms: steroid 21-hydroxylase activity
Parent terms: is a steroid hydroxylase activity; is a oxidoreductase activity, acting on paired donors, with incorporation or reduction of molecular oxygen, reduced flavin or flavoprotein as one donor, and incorporation of one atom of oxygen
Child terms with annotated genes: 17-hydroxyprogesterone 21-hydroxylase activity (1); progesterone 21-hydroxylase activity (2)
Aspect: molecular function
Evidence codes: IBA biological aspect of ancestor; IEA electronic annotation; ISO sequence orthology

Genes annotated directly (1):
- Cyp21a1 (cytochrome P450, family 21, subfamily a, polypeptide 1): enables, IEA; IBA; ISO

Further genes annotated to more specific terms (1):
Cyp2d22
